Gene list: NAV2-AS1
Species: Homo sapiens
Database: Enrichr library lncHUB lncRNA Co-Expression
Set type: genes whose expression correlates most with the named gene across public RNA-seq samples
Resource: https://amp.pharm.mssm.edu/lnchub/

Genes (100):
ADGRG1, AFAP1L2, ANXA5, APLP2, ARMCX2, ARMCX3, ATP13A4, BBS9, BMAL1, C10orf90, C12orf76, CA14, CABLES1, CADM1, CDK2, CHD4, CITED1, CLIP4, CRYGN, CTSB, DAPK2, DENND2B, DOCK3, DOCK9, DTX4,
DUSP6, ECRG4, ENTREP1, EPHA4, FAM184A, FBXO7, FMNL2, FRMD3, GABRB2, GRAMD2B, HIRA, IFT81, ITGA9, ITPKB, LCA5, LMO3, LONRF2, LRP4, LURAP1, MAMLD1, MBIP, MEGF9, MGAT4C, MITF, MLANA,
MUC15, MYEF2, MYH10, MYO10, NAB2, NAV2, NKX2-1, NOD1, NPC2, NRP2, PAX3, PDE5A, PKNOX2, PLPP3, PLS3, PLXNC1, PMEL, PRKAR1A, RNF146, RTL4, RXRG, S100A13, SAMD4A, SFTA3, SHROOM4,
SLC24A5, SLC27A6, SNX1, SNX18, SNX25, SORT1, SOX10, SPRING1, ST3GAL5, ST6GALNAC3, STK32A, TANC1, TCERG1L, TEAD1, TECPR2, TG, TP53BP2, TRAK2, TRPC5, TSHR, UBL3, VSTM4, WDR86, ZFYVE1, ZNF319
